microRNA set: melanocyte migration (GO:0097324)
Species: Rattus norvegicus
Database: miEAA, GO Annotations indirect mature

microRNAs (9):
rno-miR-200b-3p, rno-miR-200c-3p, rno-miR-429, rno-miR-192-5p, rno-miR-200a-3p, rno-miR-9a-5p, rno-miR-141-3p, rno-miR-193b-3p, rno-miR-215
